Organism: Caenorhabditis elegans
Source: Alliance of Genome Resources disease annotations
Evidence codes: IEA electronic annotation

Associated genes (2):
- rft-2 (Riboflavin transporter;Riboflavin transporter rft-2): implicated via orthology, IEA based on SLC52A2 (Hsa)
- rft-1 (Riboflavin transporter rft-1): implicated via orthology, IEA based on SLC52A2 (Hsa)

Disease: Brown-Vialetto-Van Laere syndrome 2
A Brown-Vialetto-Van Laere syndrome that is characterized by early childhood onset of sensorineural deafness, bulbar dysfunction, and severe diffuse muscle weakness and wasting of the upper and lower limbs and axial muscles, resulting in respiratory insufficiency and that has material basis in homozygous or compound heterozygous mutation in the SLC52A2 gene on chromosome 8q24.
Identifier: DOID:0080786
Synonyms: BVVLS2; riboflavin transporter deficiency, type 2; RTD2; SCABD2; spinocerebellar ataxia with blindness and deafness 2
Parent terms: is a Brown-Vialetto-Van Laere syndrome; is a autosomal recessive disease
